Organism: Homo sapiens
Source: Enrichr library GTEx Aging Signatures 2021
Set type: genes differentially expressed between older and younger samples
Resource: https://gtexportal.org/

Up-regulated or higher (250):
NAP1L6P, SH2D1A, ADGRG5, BNIP3P30, NALCN, PLPP4, TCIM, EYA4, PYHIN1, LINC02518, LHX9, ROBO2, GZMH, SULT1C2, IL34, XCL1, ACY3, F2RL2, GREM1, GREM1-AS1, CD70, OSTN, VAT1L, KRTAP13-4, CNTN4-AS2,
LOC100421122, HOXD9, MCOLN2, GPR12, CASP12, RBBP8P1, SERPINB7, DNAJC5B, HBB, CCL16, SNRPGP14, CLRN3, UNC5B-AS1, LOC107986163, SP5, H2BC26, CRTAC1, SFRP2, TM4SF19, ADAM23, BPIFB4, ANKRD36BP2, FRZB, MTHFD2P1, GPRIN2,
COL11A1, ODAD2, IFNG-AS1, GBP7, ACTA2-AS1, EPCIP, COL19A1, BMPR1B, GDF15, MATK, MTUS2, MTND5P25, FAM180B, WNT10A, RPSAP36, HES5, TMSB15A, LINC01876, SCIN, MEOX2, FOLH1, SHISA8, CNTNAP2, GPM6A, COMP,
H2BC9, IFNLR1, GDF6, ZBTB20-AS1, LINC00924, OPCML, LOC101927188, ART4, HLA-DQB1-AS1, LINC01781, CDKN2A, FAM133A, IFNG, TCF21, KCNH5, HLA-DQA2, LINC00993, GPR174, PLA2G7, JCHAIN, PLAC4, GALNTL6, COL22A1, HSD17B2, PURPL,
LY9, TNFRSF13B, LOC107986115, RPS17P1, LOC339260, FCRL5, MACC1, KCNIP1, LINC02398, STRCP1, FOXO6-AS1, GADL1, TM4SF19-AS1, LRAT, CHMP1B2P, SUPT20HL1, LNCTAM34A, MS4A1, CHRNA1, TRAT1, BRINP1, GDF7, SFRP4, CXCL9, KIAA1755,
SPTSSB, FAM138B, SHOX2, DPEP1, L1TD1, BIRC7, PPDPFL, ABCB5, LINC02384, C20orf203, LOC440311, NPFFR2, CCL19, DLX6, APOBEC3H, ITGBL1, LINC00839, SAILR, DUXAP8, LINC00996, AADACL4, RNF128, CEMIP, LOC100419679, GRIA1,
EPHA6, SCNN1G, PRR15L, LINC02511, KLK4, DLL4, LINC02538, LINC01139, ANKRD30B, KLC3, TMEM130, RN7SKP161, CDH8, SEC24AP1, IGFN1, HNF4G, TNFRSF13C, DPP4-DT, VN1R85P, DIRAS2, RN7SL69P, TCEAL2, CBLN4, LINC00922, ELAVL2,
ARHGAP44-AS1, LOC105375166, LOC100421336, BCO1, KCTD16, COL20A1, CXCL11, CXCR4, TBX21, BEX5, CPEB1-AS1, TMEM196, LINC01505, C9orf50, FAM30A, FAM167A, CYS1, TSC22D1-AS1, RPL13AP12, DAPL1, LINC02891, TBC1D3L, PRKG2, LINC01474, KCNK2,
H4C2, RPL17P24, HOXD10, HBA2, SMCO3, SLC5A12, DPYS, CNNM1, FCRL3, C12orf42, LOC101928372, ABCA10, PTN, LOC105373757, KIR3DX1, H2BC8, CNGA3, CLEC2L, LIPH, CXCL10, NUGGC, BEND4, PTCHD4, FGF20, IDO2,
EDA2R, FGF14-IT1, MPZL2, LMO3, UBE2D3P3, PSG4, GPAA1P1, EOMES, LINC00885, FRMD7, FAM177B, HBD, FMO3, NTNG1, LOC101927023, GPR26, H1-3, MTND4P23, IDO1, MAS1L, RIMS1, CCN5, DOCK4-AS1, LTO1P1, ZNF676

Down-regulated or lower (250):
AZGP1, IGF1, LGALS12, FOSL1, TREML4, C20orf141, LOC101927972, S100A9, RN7SL600P, LOC340268, CCL2, S100A8, MTCO1P40, HAS1, MRAP, TBR1, CLDN2, PGDP1, ANKRD20A8P, BDH1, FOXN4, SRCIN1, C11orf86, NRCAM, TTC36,
GPBAR1, SOCS3-DT, GPAM, PI15, TM4SF20, GPT, MOGAT2, CXCL5, SELE, ALK, SLC19A3, APOL4, G0S2, CHIAP2, ACVR1C, ABCC11, LINC02043, PTX3, GPD1, CIMIP2B, EPOP, LEFTY2, CYP4F32P, ELOVL3, GLT1D1,
CEBPA, CHIA, ASS1P3, RN7SL473P, AGPAT2, DUSP4, GYG2P1, PCK1, PGLYRP1, CYP1A2, CDH20, MIRLET7A1HG, F5, PRRT4, CALCA, AACS, EREG, HCAR3, SHISAL2B, CD300E, ANKRD53, ROS1, IL1B, TMEM52, SPINK2,
SULT4A1, NPC1L1, PC, TREH, ARC, REG3A, SLC27A2, ECHDC3, FOXI2, PLEKHG6, PSMD8P1, MME, MT1B, GGCT, TUBB6, ORM2, UVRAG-DT, SLC26A3, MT1M, CA3, PAX8, PRKAR2B, DGAT2, GLUL, KRT79,
SPACA6-AS1, MT1X, FOSB, HCAR2, TNFAIP6, MT2A, ASPNAT, FCN3, S100A12, RXFP2, RTN4RL1, LINC00548, PSAT1, SLC29A2, FNDC4, CRLF2, ECEL1, FIBCD1, PRR18, MIR17HG, MGAM, GPR37, FCN2, NANOS1, TRIB1,
MT1A, RBP4, PFKFB3, MMP25, LINC01093, RETSAT, LIPE, MYF6, C2orf66, MTARC1, LEP, CSN1S1, CCL7, MCEMP1, RNASE2, TMEM239, HEPACAM, ADIPOQ, CSPG5, MEST, GNAT1, CISH, TYRO3, MAB21L3, IL1R2,
MMP3, LIF-AS2, STOX1, LINC01612, LUCAT1, GSTM1, CCL20, LRG1, CSF3, PNPLA3, CPA2, LOC100996696, RN7SL124P, MMP19, KLHDC7A, RNF17, LNCOG, TREML3P, ORM1, MT1G, VSTM1, FOLR3, HMOX1, LINC01586, PADI4,
RASD1, KLB, KCNK9, CIDEC, NTSR1, SOCS3, MYH14, SHMT1, NTSR2, TMEM132C, GREB1L, CIDEA, PRM1, DNAH9, PGM1, SERPINA3, ACSL1, C11orf91, SCD, MT1JP, GPT2, RASL10B, AMN, MTND6P4, ANKRD34B,
CES4A, HAS2, TRARG1, TUBB2A, LIF, PITX3, RNU2-28P, CXCR2, LDHD, SLC39A14, CITED1, FASN, FPR2, PPIF, PROK1, PPP1R1B, LINC01198, ALDH1L1, NNAT, TREML2, AZGP1P1, AMER2, NOC2LP1, GHR, FGFRL1,
MTCO1P12, MIR22HG, ADRB3, FAM240C, NDRG4, ENHO, SLC25A10, GCM1, LAMB3, MT1H, SOCS1, SLC7A10, CYP2U1-AS1, SBF1P2, NWD2, LINC01843, LRRC9, LINC00485, MOCOS, FFAR4, FAM169BP, MC5R, GYG2, MOGAT1, LOC105371730

Gene list: GTEx AdiposeTissue 20-29 vs 60-69
